fumarase deficiency
Homo sapiens, DISEASES (Jensen lab), knowledge channel; confidence from 1 to 5

An amino acid metabolic disorder characterized by metabolic acidosis, elevated levels of fumaric acid in the urine, early-onset hypotonia, profound psychomotor retardation, and brain abnormalities that has material basis in homozygous or compound heterozygous mutation in FH on 1q43.

Identifier: DOID:0111261
Synonyms: FMRD; fumarate hydratase deficiency; fumaric aciduria
Parent terms: is a autosomal recessive disease; is a Muscle Hypotonia; is a Psychomotor Disorders; is a amino acid metabolic disorder

Genes annotated directly (1):
- FH (fumarate hydratase): confidence 5, MedlinePlus
